Organism: Drosophila melanogaster
Source: Gene Ontology annotations
Aspect: biological process
Evidence codes: IBA biological aspect of ancestor; IEA electronic annotation; IMP mutant phenotype

Genes annotated directly (5):
- CycB (Cyclin B): involved in, IMP PMID:11369230
- Klp67A (Kinesin-like protein at 67A): involved in, IBA
- Kmn1 (kinetochore Mis12-Ndc80 network component 1): involved in, IMP PMID:20980244
- Mis12 (Mis12): involved in, IMP PMID:20980244
- spas (spastin): involved in, IEA

GO term: mitotic chromosome movement towards spindle pole
The cell cycle process in which the directed movement of chromosomes from the center of the spindle towards the spindle poles occurs. This mediates by the shortening of microtubules attached to the chromosomes, during mitosis.
Identifier: GO:0007079
Synonyms: chromosome migration to spindle pole during mitosis; chromosome movement towards spindle pole during mitosis; mitotic chromosome movement to spindle pole; mitotic sister chromosome movement towards spindle pole; sister chromosome movement towards spindle pole during mitosis
Parent terms: is a chromosome movement towards spindle pole; is a mitotic cell cycle process; part of mitotic sister chromatid segregation
